Organism: Homo sapiens
Source: Probes & Drugs

Targets (14):
- ACHE (acetylcholinesterase (Yt blood group)): inhibitor; biochemical pActivity 6.77; drug target
- ADRA1A (adrenoceptor alpha 1A): cellular pActivity 5.51
- ADRA2A (adrenoceptor alpha 2A): biochemical pActivity 5.66
- BCHE (butyrylcholinesterase): biochemical pActivity 6.26
- CHRM1 (cholinergic receptor muscarinic 1): cellular pActivity 5.13
- CHRM2 (cholinergic receptor muscarinic 2): biochemical pActivity 6.29
- DRD1 (dopamine receptor D1): biochemical pActivity 4.71
- DRD3 (dopamine receptor D3): biochemical pActivity 7.17
- HRH3 (histamine receptor H3): biochemical pActivity 5.57
- HTR1A (5-hydroxytryptamine receptor 1A): biochemical pActivity 6.06
- OPRM1 (opioid receptor mu 1): biochemical pActivity 5.99
- SLC6A2 (solute carrier family 6 member 2): biochemical pActivity 5.84
- SLC6A3 (solute carrier family 6 member 3): biochemical pActivity 5.35
- SLC6A4 (solute carrier family 6 member 4): biochemical pActivity 5.52

Compound: hexafluronium
